Organism: Homo sapiens
Source: Probes & Drugs

Targets (5):
- HDAC1 (histone deacetylase 1): covalent; biochemical pActivity 6.43
- HDAC2 (histone deacetylase 2): covalent; biochemical pActivity 6.59
- HDAC3 (histone deacetylase 3): covalent; biochemical pActivity 6.83
- HDAC6 (histone deacetylase 6): covalent; biochemical pActivity 7.64
- HDAC8 (histone deacetylase 8): covalent; biochemical pActivity 5.42

Compound: PD138817
